Organism: Homo sapiens
Source: Harmonizome dataset GeneSigDB Published Gene Signatures
Set type: PubMedID
Association: gene-PubMedID associations by PubMedID of publication reporting gene signature
Measurement: association by data aggregation

Genes (39):
BNIP3L, P4HA2, RHOBTB1, HK2, PFKL, GRHPR, LGALS3, TENT5A, MXI1, STC2, MAFF, PGK1, FAM162A, VEGFA, ADM, EGLN3, CCNG2, ERO1A, KDM3A, PFKP, TPI1, SLC2A3, BNIP3, BHLHE40, DDIT4,
NARF, VLDLR, PGF, HIGD1A, IER3, GYS1, KRT19, PPARG, NDRG1, PIGQ, STC1, GBE1, EGLN1, ACKR3

Gene list: 16237459-TableS2
Study: PMID:16237459
Link: http://genesigdb.org/genesigdb/signaturedetail.jsp?signatureId=16237459-TableS2
